Organism: Rattus norvegicus
Source: miEAA, GO Annotations indirect mature

microRNAs (1):
rno-miR-17-5p

microRNA set: protein folding chaperone complex (GO:0101031)
